ANKRD12 (Homo sapiens): relations recorded in MSigDB transcription factor motif sets

ANKRD12 has its expression controlled by ARNT; HMGA1; HOXA9; IL10; LEF1; MAX; MEIS1; MYC; NF1; REPIN1; SP1; TFAP4; TGIF1; ZBTB18.